Organism: Homo sapiens
Source: Harmonizome dataset HMDB Metabolites of Enzymes
Set type: metabolite
Association: protein-metabolite associations by manual literature curation
Measurement: association by literature curation

Genes (34):
APOA1 APOA4 APOA5 APOB APOC3 APOE CD36 CEL CES1 CETP CPT1A CPT1B CPT2 DGAT1 DGAT2 LIPA LIPC LIPE LIPF LIPG LPL MGLL MOGAT1 MOGAT2 MOGAT3
MTTP P4HB PLB1 PNLIP PNLIPRP1 PNLIPRP2 PNPLA3 PNPLA4 SLC27A1

Gene list: TG(20:0/18:2(9Z,12Z)/20:4(8Z,11Z,14Z,17Z))
Link: http://www.hmdb.ca/metabolites/HMDB45888
